GATA3 (GATA binding protein 3)
Homo sapiens, ChEA3 tissue library, urinary

Content: genes co-expressed with the factor in samples of this tissue

Co-expressed genes (300):
PIK3C2B FOXA1 DTX4 ARHGAP23 FOXQ1 ELF3 FGD3 TNFRSF21 SLC29A3 TNFAIP2 NHSL3 GRHL2 SRC EDARADD MYH14 TMC4 FAM174B WNT7B TRAK1 CDC50B VGLL1 PABPC1 CDH1 ARHGAP27 RBBP8NL
TMC6 SAMD12 CNKSR1 CAPN1 OVOL2 SRMS SERINC2 CDC42BPG ERBB3 KRT7 BCAS1 ESRP2 IGKV2OR2-10 SGPL1 ALOX5 BMP3 KRT87P PLEKHA7 AC093162.5 RXRA ATP8B1 TMEM184A CORO2A SACK1H PROM2
FER1L4 TACSTD2 PPARG BLCAP BICDL2 OVOL1 LAMA5 KRT19 HS3ST1 ESRP1 PTGER4 ANXA11 SMIM22 S100P MISP EPB41L1 IDH1 ADGRF1 RNF223 VILL ARFGEF3 UNC93B1 OSBPL2 TFAP2C VIPR1
PRR15 SSH3 STK38 TBX3 RAI1 TEKT5 THEM6 ALOX15 CLDN4 ATP9A GPR78 PTK6 LIMCH1 RP11-205A8.3 MSX2 PLEKHA6 IKZF2 PLEKHF2 MAPK13 NTF4 CROT ST3GAL5 TOM1L2 RP11-757F18.3 FGFR3
SEPTIN8 LYPD6B OR7E62P MBOAT7 C6orf132 VSIG2 SPINT1 LRRC1 RP11-81M19.3 ID1 RAB25 CYP4F12 DNM2 RP11-1166P10.1 B3GNT3 EVPL TMEM63A VSIG10 PRSS22 GMIP OR4K7P UPK1A ZNF552 WNT10A DHRS2
HS6ST3 CARD11 MMEL1 EPN3 INAVA B3GALT4 UPK3B UPK1B TRIM31 PPP1R3D RP11-19N8.2 MADD BHLHE41 RP11-326L17.1 SLC44A2 CTNND1 WNT6 SERINC5 SHROOM1 RAB15 HID1 AGR2 TC2N CBLC TNK2
OR7E91P TLE2 RP11-719K4.3 ZNF440 ARFGEF1 TRAPPC9 PLXNA1 KLF5 TRPV6 BNIP5 EMP2 MROH1 STK24 TJP3 SLC9A1 IDUA AGR3 PLEKHS1 ACTL10 SH3TC2 CAB39L GATA2 PLCD3 STS SLC39A11
RPL37P1 MYCL TANC2 ZDHHC20 NIPAL1 ACOXL DIPK2A NRG4 TRERF1 ZFP36L2 LPCAT4 OR13A1 MPRIP RHBDL2 SIK1 ALPG SLC44A1 SEMA5A FBLN1 ACOX1 RIPK4 NAALADL2 EVPLL AP1G2 SPINT2
AC004980.8 PRSS16 DEGS2 SOX13 ST3GAL1 ACSL5 C1orf116 GAK PTGES SLC15A2 CASQ1 THRB ARHGAP32 INPP4A PCNX3 CNGA1 EPHB6 PPP2R2B CRIPTOP5 SH3GLB2 LRP5 BATF NECTIN1 SLC9A8 PVRIG2P
CHMP4C PTPRS SLC16A8 ST3GAL4 USP31 MFSD6 OTUD1 SORL1 SH2D4A EHF GCNT4 ANKMY1 GKN1 MICAL2 CD46 KTN1 ZNF737 JUP TRPM4 B4GALT1 STXBP2 HTR7P1 RALGAPB PTK2 HSD17B1P1
IQANK1 SEPTIN9 EFCAB14 MUC20 MST1R PCDH1 FRY ATOSA TRIM62 ENTPD3 FOSL2 TSPAN14 LPAR5 RP11-386M24.5 SIRAL2 CCSER1 UVSSA NT5C2 KCNN4 KRTAP5-9 PLXNB2 MOB3C FAHD2P1 QSOX1 IL9R
PTPRU GTF2I SLC68A2P ATP2C2 PPFIBP2 NPAS2 NCOA3 SLC16A5 MRPS21P9 GSDMB YWHAB SKAP2 RP11-22C11.1 POF1B CTSH RP11-507K12.1 POLR2J2 LY6E ADAM10 ACOX3 OSBPL7 VSIR CLIC3 ACP6 GPR160
